# ASCL2

Organism: Homo sapiens
Source: miEAA, miRTarBase mature

microRNAs (37):
- hsa-miR-10b-5p
- hsa-miR-1266-5p
- hsa-miR-134-3p
- hsa-miR-1343-5p
- hsa-miR-149-3p
- hsa-miR-211-3p
- hsa-miR-3150a-3p
- hsa-miR-3151-5p
- hsa-miR-3175
- hsa-miR-3180
- hsa-miR-3180-3p
- hsa-miR-3184-5p
- hsa-miR-3196
- hsa-miR-335-5p
- hsa-miR-423-5p
- hsa-miR-4270
- hsa-miR-4441
- hsa-miR-4447
- hsa-miR-4467
- hsa-miR-4472
- hsa-miR-4518
- hsa-miR-4728-5p
- hsa-miR-4749-3p
- hsa-miR-491-5p
- hsa-miR-671-5p
- hsa-miR-6742-5p
- hsa-miR-6754-5p
- hsa-miR-6763-5p
- hsa-miR-6785-5p
- hsa-miR-6796-5p
- hsa-miR-6816-5p
- hsa-miR-6825-5p
- hsa-miR-6883-5p
- hsa-miR-7108-3p
- hsa-miR-7113-5p
- hsa-miR-766-5p
- hsa-miR-939-5p
